Organism: Homo sapiens
Source: ChEA3 tissue library, fibroblast
Content: genes co-expressed with the factor in samples of this tissue

Co-expressed genes (300):
SPMIP3, ZNF285CP, CCDC63, OR9A1P, RP11-61D1.3, UGT2B25P, USP17L18, PRSS58, OR52E6, OR4A46P, CTD-2343P13.1, RP3-492P14.2, TARS2P1, OR4C9P, C7orf33, AC092646.1, BECN1P2, RP13-977E11.1, RP11-638L3.2, CT45A2, OR10T2, CBLN4, OR11H4, CH507-236L23.4, ANKRD26P2,
CCDC166, AC006022.4, AC062016.3, RP11-983G14.2, CSHL1, RP11-983G14.5, IFNWP18, RP11-810K23.10, CTD-2564P9.3, RP11-402P6.15, OR4C14P, IGKV1-37, OR13C8, OR4A18P, IGHV3-57, IGHEP1, ANHX, AC016907.2, MAGEA7P, OR6C74, TRIM43CP, CRYAA, RP4-555N2.4, IGHV3-42, OR5L2,
AC079776.6, VN1R9P, RP11-589F4.2, SLITRK2, TSPY10, RP1-272E8.2, MTCYBP20, RP11-127H13.1, RAC1P8, RP11-60C6.3, OR1X5P, CLDN25, RP11-775A1.2, DUX4L20, DUX4L22, DUX4L23, DUX4L24, MTND2P11, OR7E8P, KRTAP12-2, KRTAP10-5, FAM90A6P, IL22RA2, RP11-500M10.1, RP11-813N20.2,
WBP1LP1, RP11-59E19.3, AC012075.1, AGGF1P4, RP11-91K8.4, EIF2AP4, FAM90A14, OR6B2, IGHV1OR15-3, AP001425.14, RP11-266I3.9, KRTAP4-6, LRIT2, RP11-554D14.1, CYP11B2, AC016908.1, OR4V1P, FAM90A5, VN1R96P, RNASE9, GTF2IP3, GLYATL3, OR7E25P, GCSHP1, OR4G1P,
OR4A43P, OR4D11, DUX4L25, OR5M8, GUCA2B, RP11-646J21.7, MGAT2P2, NKX6-3, CEACAM18, FNDC3CP, GSTA7P, SPATA31D2P, SSU72L2, DSCR4, OR2M5, OR4K1, OR4D7P, RP11-368M16.10, MAGEB16, RP11-382F24.1, TNP2, GHC-602D8.2, RP11-81M19.1, CTC-344H19.6, STATH,
HM190170.1, AC007115.3, NXNP1, OR1G1, RP11-321E2.8, MTND4P34, RP11-68L18.2, RP11-90K18.1, VN1R5, UGT2A3, KPLCE, MROH2A, THAP12P5, SALL4P2, MS4A8, CLDN17, AC069513.1, RP11-659P15.2, NIPA2P1, SLC38A8, TRIM49D2, RP11-314A15.2, RP11-119H12.3, RP11-126O22.4, SPPL2C,
RP11-536C10.20, OR9L1P, FGF3, SCGB1D1, DUX4L35, CICP18, REXO1L12P, AC098826.5, OR2M4, PGBP, EXOGP1, ATP5MC1P6, NMNAT1P2, ACE3P, AC103564.6, FOXD4L4, GOLGA6B, AC073135.8, CICP6, RP11-404F10.6, OR2Y1, RP11-1360M22.2, AC079355.1, RP11-810K23.6, BSNDP4,
EIF4BP4, SIGLEC28P, RP13-266I11.1, TSPY3, GOLGA8CP, OR52M2P, CLEC19A, CCDC187, TUBA3GP, RP11-294C11.1, FAM90A27P, CENPUP1, MYO5BP2, DUX4L16, UGT2B26P, PVALEF, PPP1R14BP5, ZDHHC20P4, TACC1P1, AGGF1P5, MAGEA11, SLC9B1P2, PTCD2P2, TCP10L3, MRGPRX4,
FAM90A24, CXCR2P1, PPP1R26P4, PHB1P17, RP11-342M3.2, KRABD5P1, TGM7, TRPC7, POM121L8P, CTD-2557P19.4, GGT3P, ZNF209P, RP11-19H6.1, SFTPA1, RESP18, CALCA, NLRP13, FAM47B, APOBEC1, KCNK4, SERPINA4, GPR6, LCN6, PRR20C, TAS2R62P,
SLC22A24, CH507-210P18.3, RP11-603B13.1, OR7E121P, SERTM2, RP11-1134I14.4, RP4-614C10.3, SLC2A3P2, WNT1, REG1B, RP1-300I2.2, RP11-216M21.4, ACTRT1, LRIT1, ZNF444P1, RP11-335L23.2, TRIML1, AC111200.7, SLC22A8, OR10AD1, RP11-203F10.1, LIPF, MTND5P27, KRT37, RP11-399D15.1,
GAS2L1P2, SNX18P14, TUBA3C, DRD5P2, CTC-235G5.2, UBTFL5, CCNB2P1, ZNF705EP, MTCYBP29, RP11-536P16.5, ZNF971P, SLC17A3, E2F3P1, TDRD5, CEACAMP3, PABPC1L2B, KNOP1P5, RP11-521C20.1, RP11-463J7.1, RP11-643A5.1, RP13-359K18.1, NENFP3, IGHV1OR15-9, MTND5P34, RP11-774G5.1,
RP11-265D19.8, RP11-758H6.1, MTCYBP8, RIOK3P1, RP11-550A9.1, AF003529.2, RP11-107P7.2, SPEM2, OR5AQ1P, SAPCD2P4, RP11-123G9.1, IGHV3OR16-16, VN1R35P, TUBBP11, OR11H5P, OSBPL9P4, RP11-323K10.1, CTC-394G3.2, OR4C11, RP5-1025A1.2, GABRG1, DEFB106A, VN1R66P, B4GALNT2P1, RP11-1109M24.15

Transcription factor: ZSCAN1 (zinc finger and SCAN domain containing 1)
